Organism: Candida parapsilosis CDC317
Source: Gene Ontology annotations
Aspect: molecular function
Evidence codes: IEA electronic annotation

Genes annotated directly (1):
- LTP1: enables, IEA

GO term: non-membrane spanning protein tyrosine phosphatase activity
Catalysis of the reaction: non-membrane spanning protein tyrosine phosphate + H2O = non-membrane spanning protein tyrosine + phosphate.
Identifier: GO:0004726
Parent terms: is a protein tyrosine phosphatase activity
